Set: m1 melanoma cell
Species: Homo sapiens
Database: Harmonizome dataset TISSUES Text-mining Tissue Protein Expression Evidence Scores
Description: Human melanoma cell line. (BRENDA Tissue and Enzyme Source Ontology, BTO_0005043)
Set type: tissue
Association: protein-tissue associations from automated text-mining of biomedical literature
Measurement: association by text-mining

Genes (173):
MLXIPL IL6 PRSS8 LIF GADD45B OPN4 MYO18A STAT3 SOCS1 SLFN13 CFI HSPBAP1 IL36A SLFN5 DOT1L RACGAP1 NLK TRAF7 MYC JAK2 LYZ SCNN1A HIPK2 CSF1R OPN1SW
OSM BEAN1 IRF1 TP53 CD163 PSMD14 P4HA2 TYK2 RRH SCNN1G MYB WDR83 MXD1 SOCS3 CDKN2D KCNJ1 STAT5A HAVCR2 LGSN PKD1 GNAT1 MMD MLLT6 TGFB1 OPN5
MLLT3 MYBL2 CHRM3 SIK2 APOBEC3A GNAT2 SOCS2 JAK1 AFF1 IL19 TRPV4 MECOM FXYD5 KLF10 MLLT1 IL6R IRF2 SGK1 SLC30A2 FOS EGR1 LINS1 RIN1 CLTRN TNF
IL1A JUN CD2AP GNAZ GADD45A PIAS4 IL20RA CASP3 ACTR2 HTN3 CTF1 USP18 IL4 MYO1E GFI1B MYO1C CDKN1A TYROBP STAT1 FCGR1A PTPN11 SLC30A4 IL6ST SRC SGK3
AKT1 CDC25A PRDX4 AQP2 OPN3 VPS72 STAP2 LIFR GPLD1 TBC1D4 CISH NFYA CDKN2C CUL5 SLC5A4 CHRM1 PTPN2 JUND MAP3K7 PIK3C3 POU4F3 TLE1 IL10RA DNAH8 IL3
RAD52 NME2 CSF1 ETFA WNT1 NR3C2 IMPA1 PIK3CD ACTG1 ADAM17 GADD45G GLRX CSF2 PTGS2 SDHAF2 POU4F2 P2RY2 CCNT1 PIK3CA WT1 VIM SCNN1B LPO MYCL ADAM9
NME1 BAX GBA1 BST2 HVCN1 ZFYVE9 TGFA TP53INP1 PTPRD PTPN12 RLBP1 AMFR PIK3CB HSP90AB1 PLEK PLD1 FBXW7 H3-7 MEIS1 H3-3B H3-3A RAD50 TOX
